Compound: ampicillin
Species: Homo sapiens
Database: DSigDB
Evidence: approved drug, PubChem bioassay activity

Targets (9):
- APOBEC3G (apolipoprotein B mRNA editing enzyme catalytic subunit 3G)
- GLS (glutaminase): Potency 10.0 uM
- MBD2 (methyl-CpG binding domain protein 2)
- POLH (DNA polymerase eta): Potency 10.0 uM
- POLI (DNA polymerase iota): Potency 28.1838 uM
- POLK (DNA polymerase kappa): Potency 22.3872 uM
- PSIP1 (PC4 and SRSF1 interacting protein 1)
- TEK (TEK receptor tyrosine kinase)
- UHRF1 (ubiquitin like with PHD and ring finger domains 1)
